Organism: Drosophila melanogaster
Source: FlyBase phenotype annotations (phenotypic class, or the anatomical structure affected)

Genes whose perturbation gives this phenotype (23):
- ana1 (anastral spindle 1): ana1<mecB> PMID:19293139; ana1<mecB> PMID:39904373
- asl (asterless): asl<mecD> PMID:18854586
- Cep290 (Centrosomal protein 290kDa): Cep290<ΔC> (adult stage, decreased number) PMID:33370260; Cep290<1> (adult stage, decreased number) PMID:33370260
- Cep89 (Centrosomal protein 89kDa): Cep89<26-6> (absent, larval stage) PMID:36669498
- CG42699 (uncharacterized protein): Cep162<1> PMID:38442096
- dila (dilatory): dila<81> PMID:21750193; dila<1> PMID:38442096
- DZIP1 (DZIP1): DZIP1<1> PMID:31821146; DZIP1<ΔC> (adult stage, decreased number) PMID:33370260
- Fam92 (Fam92): Fam92<1> PMID:31821146
- Kap3 (Kinesin associated protein 3): Kap3<V6> PMID:21233284
- Klp64D (Kinesin-like protein at 64D): Klp64D<k1> PMID:21233284; Klp64D<k5> PMID:21233284; Klp64D<k1> PMID:15137945
- Klp68D (Kinesin-like protein at 68D): Klp68D<KG03849> PMID:21233284
- Mks1 (Meckel syndrome, type 1): Mks1<Δ1> (adult stage) PMID:27577095
- nompB (no mechanoreceptor potential B): nompB<unspecified> PMID:14521833
- Oseg2 (Outer segment 2): Oseg2<452> PMID:15137945
- Plp (Pericentrin-like protein): Plp<s2172> PMID:26483560
- Rsbp15 (Radial spoke binding protein 15): Rsbp15<KO> PMID:31281031
- Rsph1 (Radial spoke head protein 1): Rsph1<Δ290> PMID:31281031
- Rsph3 (Radial spoke head protein 3): Rsph3<Δ3-5> PMID:31281031
- Rsph4a (Radial spoke head protein 4a): Rsph4a<Δ409> PMID:31281031
- Rsph9 (Radial spoke head protein 9): Rsph9<Δ235> PMID:31281031
- tilB (touch insensitive larva B): tilB<2> PMID:12642657
- twy (twitchy): twy<57-2> (absent, larval stage) PMID:36669498
- Wdr92 (WD repeat domain 92): Wdr92<X2> (adult stage) PMID:29743191

Phenotype: cilium
